microRNA set: RNF111
Species: Homo sapiens
Database: miEAA, miRTarBase mature

microRNAs (55):
hsa-miR-2392, hsa-miR-4712-3p, hsa-miR-6883-5p, hsa-miR-4728-5p, hsa-miR-6876-5p, hsa-miR-153-5p, hsa-miR-4756-5p, hsa-miR-548f-5p, hsa-miR-31-5p, hsa-miR-17-3p, hsa-miR-23c, hsa-miR-509-3-5p, hsa-miR-4476, hsa-miR-3616-3p, hsa-miR-1468-3p, hsa-miR-6129, hsa-miR-6785-5p, hsa-miR-4510, hsa-miR-1911-3p, hsa-miR-4533, hsa-miR-23b-3p, hsa-miR-548aw, hsa-miR-3662, hsa-miR-624-5p, hsa-miR-26b-5p,
hsa-miR-4418, hsa-miR-548g-5p, hsa-miR-19a-3p, hsa-miR-548x-5p, hsa-miR-144-3p, hsa-miR-4659b-3p, hsa-miR-4739, hsa-miR-149-3p, hsa-miR-548aj-5p, hsa-miR-98-5p, hsa-miR-6753-5p, hsa-miR-1321, hsa-miR-21-5p, hsa-miR-101-3p, hsa-miR-5002-3p, hsa-miR-6127, hsa-miR-186-5p, hsa-miR-4659a-3p, hsa-miR-484, hsa-miR-6133, hsa-miR-16-5p, hsa-miR-6130, hsa-miR-130a-5p, hsa-miR-6716-5p, hsa-miR-6873-5p,
hsa-miR-23a-3p, hsa-miR-19b-3p, hsa-miR-6875-3p, hsa-miR-545-5p, hsa-miR-509-5p
